hsa-miR-30c-2-3p
Homo sapiens, DIANA-TarBase v9

Targets supported by CLASH (1):
RACK1

Targets supported by CLASH, PAR-CLIP (1):
PITPNB

Targets supported by HITS-CLIP (903):
EPHB2, BABAM2, RASA2, SATB1, GRIA1, MAEA, LPP, RANBP2, CXCL12, PMS1, EFEMP1, LSS, GAS7, PGM3, SLC24A2, KIAA0586, DCTPP1, RNF139, NCOA5, BCAT1, JMJD6, TRIM33, RFK, ENSG00000289027, KIF1A,
BEND6, MRPS18C, FAT4, KMT5A, DDHD2, SEC23A, SH3KBP1, NOTCH4, CEP350, PHYH, VPS54, ENSG00000288721, RAD54B, ACVR1B, XPR1, KNL1, TBC1D31, GINM1, RASL11B, RTN4IP1, PDXP, ANK3, SMCHD1, BRD3, ELL2,
RBM14-RBM4, PARP14, MAPK4, AP2A1, GABRD, TRIM3, VPS8, PDGFRL, CYRIB, VSTM2A, RFC1, SLC25A36, HERC1, CLCN3, MAP3K21, IQGAP1, ARHGAP19-SLIT1, NKAIN2, BICC1, GPBP1L1, PPP6R3, PCLO, INTS14, KIF13A, FBXO48,
SIK2, GPD2, PCDHA8, WDR19, FGG, FBXL17, ZBTB4, SYNGR1, C3orf18, TOPORS, HNRNPUL2-BSCL2, CASR, ADCY6, SRSF11, ABCF1, ENSG00000267618, ARHGAP21, GALM, LUC7L, DCUN1D1, MLST8, IGF2BP3, MITF, ENSG00000285505, NEFM,
COPB2, ZGPAT, PDE8B, SPOPL, ANGPT1, PRP4K, AK1, CAMKV, TMED3, CPT1B, ATXN1, SUGP1, CSRNP2, ARFGAP2, EIF3A, GGNBP2, FOXP1, GDA, VCAN, MPHOSPH9, INTS10, PALS2, GNE, SNAI1, UTRN,
AGFG2, ENSG00000258830, PLEKHG1, USP28, SGSH, ENSG00000285304, CPSF6, CACNB4, CEP83, TPD52L2, ACOT7, TNFSF15, PCNP, RNF220, TENM1, CDC37L1, AMER2, PRKD3, SLC20A1, PACSIN2, ACTL6A, ATM, GFPT1, PKNOX1, TSSC4,
STXBP5, PIP4K2A, WTAP, G3BP2, HMBOX1, TOR1AIP2, GABBR2, PEX13, UBXN4, DYRK2, NRROS, SMURF2, ENSG00000258465, TTLL7, MLLT10, LARS1, KAT2B, KLHL27, LTBP1, TMEM178B, ZEB2, RPL26, EXOC8, PTPRK, TRIP12,
KDM6A, FARS2, TMEM131, ELK1, DNAJB1, SNX9, TACC1, MIS18BP1, MAP1A, RHOT1, DEPDC5, SLC12A5, PPP1R9A, ENSG00000285708, DLGAP1, TSC2, ZNF532, RGPD8, KBTBD2, FHIP1B, SEMA4A, TLK2, WDR75, EGFR, SLC23A2,
MDK, RAPGEF1, FBXO10, PCDHA1, DDR1, PRDX3, PCDHA9, PREP, NFE2L2, LEMD3, NCK1, GSTCD, AKIRIN1, AKAP1, NT5DC1, HOOK3, EIF2B4, SNX2, UBAC1, DNM1L, KARS1, ARMC10, PANK3, UPF1, PLXNA4,
C2CD5, ARL4C, GNPAT, CLCN2, CEP250, PLP1, ADAM17, RLIM, BRI3BP, ZRANB2, GNAI2, BAZ1B, HECW1, FMN2, UNC79, CACNA1D, MGAT4C, GLI3, FLCN, DOP1A, EPHA7, DDX31, NIPSNAP2, ENSG00000285953, ZNF441,
ARL8A, HS6ST3, SMURF1, FKBP9, LYPLA1, SAP30L, ZNF84, E2F3, ARHGAP24, CLMN, USP42, SH3GLB1, OTUB1, ZMYM4, RALGAPA2, SMAP1, ERC2, KDM5B, CPEB3, RCC1, PPP2R1B, CLVS1, PPT2, CASD1, CNKSR2,
HSD17B12, MTERF3, CHD1, KCNQ5, DCP2, BICRAL, ARL8B, CYB561, FZR1, ENSG00000256861, DOCK7, GPBP1, IBTK, PCDHA13, MAPK8IP2, LARP1B, PCDHA2, RRBP1, ENPP4, ANAPC2, PCDHAC1, CCPG1, QSER1, KIAA1549, ATP5F1B,
R3HDM1, NSUN4, KIF16B, FIG4, ARPC4-TTLL3, KLF12, ZBTB5, GMPS, CRNKL1, FNIP2, CSF3, CD83, FTCDNL1, FEZ1, RAP2C, FAM163A, NSF, CASC3, ARAP1, SPRY4, RAB12, HK1, DHX29, FOXL2, USP9X,
BAIAP2, ATP6V1B2, SNAI2, PUDP, MT1E, CASK, UBE2H, AMIGO2, AAK1, IMPA1, MPP3, ABI3BP, HMGCLL1, COX7B, MAP4K4, HOMER1, SNX17, DNAH10, CLCN7, VPS16, WWC3, SLC6A15, MID2, SYT14, PTPRD,
VDAC3, ENSG00000267303, COLQ, LYSMD3, NELFB, SEC61A1, TIMM44, TOGARAM1, UBR5, ARPC5, ENSG00000290315, PRXL2A, DEPTOR, KANK1, GNPTAB, ARHGAP32, MRPL38, IDE, RSBN1, NAA25, DIP2B, SLITRK2, DOCK4, COG5, ARHGAP6,
RFFL, ALCAM, PLXNB3, GTPBP4, FCHO2, MAP2, KIAA0408, TAGLN3, UTP23, GNG4, ZXDB, RIF1, ADIPOR2, MEF2A, FOXO3, AMD1, SYNPR, PCM1, ATP10A, LRP12, DAD1, KIF11, HYCC2, RABEP1, GOLPH3,
AMOTL1, ZBTB11, PCDHAC2, ABHD13, KCNA6, SNRNP27, ZW10, DKK3, SLC16A7, LRPPRC, XPO1, ANK2, DERA, CSTF2, RPL22L1, ATP6V0C, PDIA4, GPR137C, LRRC8D, WASHC2C, RABGAP1L, EDEM1, CPD, GOLGA4, FLOT1,
ARNT2, DAPK1, HNRNPUL2, NFIA, BDP1, KDM3B, TBC1D4, ARIH2, ERCC4, SLC6A11, SPOCK1, ANO3, PLXND1, TSN, ENTPD6, GORASP2, A2M, RBMS1, PRKD2, PTEN, PRKAG2, MAP1LC3B, SPG21, ZC3H6, KCNA3,
KIAA0513, ST8SIA3, SOCS4, SMAD2, CIB1, INTS6, SAV1, SEC63, MAP2K2, SNX10, PIP4K2C, NBDY, HMGB2, GTF2H1, CCDC136, ITCH, GTF3C4, ZNF567, WASL, DOCK10, ARHGAP20, MYOM1, PPP4R3B, ACTR1B, NEXN,
RILPL1, EIF2AK4, PRKAA1, TBC1D14, HERPUD2, BCL2L2, HSDL2, CSRNP3, ZCCHC10, ZC3H15, TENM3, BICD1, NUCKS1, KIAA0232, JAK1, IRF8, ADSS2, ATP1A2, PCDH1, UBXN6, CNOT9, KLHL11, ARAP2, RASGRP1, HADHA,
PLP2, RWDD1, RYR2, EHD1, ITPR1, PRKCE, PIAS1, NCOA2, ARHGEF18, GPR158, INSIG2, ADAMTSL1, PLCB1, SFT2D2, ENSG00000285542, CAMK2A, CSPG4, STK38L, SPPL3, IKZF2, ATG7, PLXNB1, NFX1, COL1A2, ELP3,
EHD4, MOG, VEZF1, YY1, RAB10, SHISA6, PDE4B, RAD54L2, LPIN2, WASHC2A, MCMBP, ETFDH, MYLK, NSUN2, LPCAT2, ABAT, SRGAP2, CDK5RAP2, UBALD1, GPATCH2, MYH11, CDKN3, ALKBH7, MAGI1, FSBP,
TDRP, HPS3, GTF2E2, CDH11, PCNX1, SUPT20H, OGT, ANXA6, GAD2, FAT3, USP49, DCUN1D2, EGFL8, SH3BP5, GALNT13, LAMP1, NISCH, ZFP1, B4GALT2, FUT9, FEM1C, KIF22, LDB3, MMP14, ARHGAP31,
CEP20, KCNC2, CARS1, OSER1, PPT2-EGFL8, ZNF641, NIBAN1, ASXL3, FRYL, PTAR1, PRKRA, UNC80, SLC12A2, STAM, TBC1D17, HMG20A, UBN1, RCOR1, BBS2, GPSM2, PAIP1, SIRT1, HCN2, PTP4A1, OCRL,
LCMT2, NDFIP1, CLPTM1, SPOCK3, ENSG00000273154, WDR7, ENSG00000283228, C5orf24, MBTD1, MYH7B, ENSG00000258790, ZNF507, DDX18, ECPAS, LIN9, NDFIP2, MAST4, OLR1, ENSG00000269590, TOP1, ARPP21, HMGXB4, RAP2A, CDK5, DCPH1,
DCAF8, CCNA1, TMCC1, RBM15, USP5, SURF4, HIVEP2, ZNF106, HS3ST1, DHX35, CAPRIN2, NDRG2, DELE1, LYSMD2, CAMSAP1, FBXL4, DNER, SLC35G2, SERAC1, LONRF1, ENSG00000256566, EFNB2, CHMP7, PPFIBP1, MAN2B1,
TDRKH, TMEM47, ENSG00000285589, PTBP3, RAB30, CEP192, CHST6, USP7, ARFIP1, MYO6, UBR3, SCARB2, ARHGEF12, AMOT, B3GALT1, POLR3D, FBXW5, COPG2, ROBO1, PTPRR, GMPPB, TENM2, RAN, DYNC1LI1, FAM117B,
FBXO31, PCDHA3, ENSG00000285238, MPPED1, IDH2, PSMA6, ATRIP, PPP2R2C, MRPL24, TRAPPC14, ZNF512B, HEATR5B, VWF, FOXP2, ANKRD12, PCDHA5, EIF4EBP2, PAPOLG, DPY19L4, EEF1A2, EIF4G2, MYL12B, CCDC127, ELP6, STAU2,
ST6GALNAC6-1, MYO5A, CAMK1, WDR47, GSN, DAAM2, CAST, TIMM17A, LIFR, EXT2, MPV17, RP2, LRP1B, NDST3, SUGP2, GTF2E1, RPL27, MATR3, SLAIN1, PSMD6, COL12A1, UBE4B, SPAST, DHPS, SAP18,
ATF2, PPM1H, NOL9, KATNAL1, ZMYM3, PPT1, PCDHA10, TASOR, FANCI, SLAIN2, LRP1, TECPR1, KCNQ3, ELOVL2, ARFGEF1, ELAVL4, CDC42BPA, GRIA3, PDE3B, PPIL1, TARS1, GNG5B, COL1A1, GNS, FIGNL1,
ZNF618, ESCO1, FZD6, CLINT1, CTDSPL2, ENSG00000273398, NSUN3, LMTK2, ACBD3, GHR, DNAJC16, GNG11, SALL1, EXO1, PPP3CA, MPI, GPHN, ZMYM5, RAPGEF5, ARFIP2, PNPLA6, GRIA2, PCDHA12, RAB5B, PHF1,
FAM13B, PIGK, CTNNBL1, CEMIP, FNIP1, PLEKHA3, SEPTIN3, EMP1, WDR20, FILIP1, ZCCHC8, RBM22, JADE1, TIMP3, NRN1, MAD2L2, DXO, CRY2, SPDEF, CNOT8, PPP2R5C, APLN, TUT4, SARAF, GPR143,
P3H1, CRYBG3, CNTN1, HSPA14, FAM120C, ENSG00000286239, KIF3A, VPS33A, NUP155, SOAT1, CTBP1, ITPR2, SLC16A10, DLGAP4, KRIT1, CSNK1A1, KLF6, CAMTA2, RNF113A, TERF2IP, USP10, FDFT1, ADGRF5, TDRD1, UHRF2,
CDH13, RBM18, ING4, QARS1, IKZF3, RTCA, E2F7, GARS1, ZC3H4, ELP2, MINAR1, PTPRZ1, MARF1, UBASH3B, TTC39C, RUFY1, CDKL3, PLAG1, FGF13, RUSC2, KPNB1, DDX3Y, SKI, MBD2, ENSG00000255330,
COG4, GOLM2, CSNK1G1, ATP8A1, PCDHA6, DNAAF5, PCDHA7, WDR74, ABI2, KCNC1, UBLCP1, ANTXR2, PURG, SLC25A37, METAP1, KIFC1, LRRN3, ANK1, ABCA1, CTNNB1, PNMA8A, KIF2A, MAN1A1, GRM5, UBA52,
NCAPD3, SLC26A8, PCDHA4, ACTR8, NBEA, TAB3, PRICKLE2, ASPNAT, GGT7, SLC7A14, PEX5L, USP24, GOSR1, BLTP3B, MCTS1, SEL1L, MT1M, DPM1, CLASP2, NRXN1, TIMM17B, ZBTB49, SORBS2, PCDHA11, IPO13,
SPATS2L, TMEM266, RELB

Targets supported by HITS-CLIP, PAR-CLIP (464):
AAR2, ABHD2, ACACA, ADCY1, ADCY7, ADNP, AFF4, AGAP1, AGO2, AGRN, AHDC1, AK4, AKAP11, AKAP8L, ALDOA, ALG3, ANKRD11, ANKRD17, ANXA11, AP1G1, AP2B1, ARFGEF2, ARFGEF3, ARHGAP29, ARHGAP5,
ARID1A, ARID2, ARIH1, ARL5A, ARNT, ARPC2, ARPC3, ARPC4, ASAP1, ASH1L, ASXL2, ATP1A3, ATP2B1, ATP2B4, ATXN2, B4GALT6, BAG6, BAZ2A, BBX, BCL2L11, BCL9, BCORL1, BIRC2, BIRC6, BMPR2,
BRIX1, BTBD7, BTF3L4, BTG1, BTG2, BUB3, CAND1, CANX, CCAR2, CCDC47, CCDC6, CCDC88A, CCND1, CCNI, CCNY, CDC27, CDC45, CDK2, CDK6, CDYL, CHD2, CHD3, CHD4, CHD9, CHP1,
CKAP5, CLASP1, CLIC1, CLU, CNOT1, CNOT6L, CNP, COPA, COPS2, CORO1C, COX6A1, COXFA4, CPEB2, CREBBP, CSDE1, CTDSPL, CTSA, CUL4B, DCBLD2, DCUN1D3, DDIT4, DDX6, DHX8, DIAPH1, DICER1,
DLC1, DMXL2, DNMT1, DPP9, DPY19L1, DR1, DROSHA, DSP, DST, DTL, DUSP1, DUSP4, EDC4, EGR1, EI24, EIF3D, EIF4ENIF1, ELF4, ELOA, ELOVL1, EMC1, EML4, EMSY, ENSG00000260272, EP300,
EPAS1, EPB41L1, ERBIN, ESYT2, EYA3, FAM168B, FAM222B, FARSA, FAT1, FBL, FGF2, FHIP1A, FN1, FNDC3A, FOXC1, FOXJ3, FOXO1, FOXP4, FST, FZD7, GAN, GATA6, GCN1, GIGYF1, GIGYF2,
GOLGA2, GOLGA3, GRHPR, GRINA, GSK3B, GSPT1, GTF3C1, GTF3C2, H2AC8, HDLBP, HECTD4, HEXB, HIF1AN, HIPK2, HIPK3, HNF1B, HNRNPL, HNRNPUL1, HSPA4, HSPA8, HUWE1, IGF1R, ILF3, INO80D, INSR,
INTS7, IPO7, IPO9, ITPR3, JMY, KANSL1, KCNAB2, KHDC4, KHSRP, KIAA1217, KIAA1671, KIRREL1, KLF3, KLF7, KLHL15, KMT2A, KMT2B, KMT2C, KMT2D, KPNA1, LDLRAD4, LENG8, LIMCH1, LNPEP, LOC112694756,
LOC128125822, LRCH4, LRRC41, LSR, LTBP2, MAML1, MANBAL, MAP1B, MAP7D1, MAPK3, MAPK6, MAPRE2, MARK3, MBNL1, MDFIC, MDN1, MED1, MED13, MED13L, MED16, MED19, MEGF9, MFN2, MFSD12, MGA,
MGAT4B, MID1, MIDEAS, MKI67, MKNK2, MLEC, MLLT6, MRPS30, MTA2, MTDH, MTF1, MYBBP1A, MYCBP2, MYH9, MYLIP, MYO9B, NAV1, NBEAL1, NCOR1, NFASC, NFAT5, NFATC3, NFKBIZ, NMT1, NOTCH2,
NPEPPS, NPTXR, NR1D2, NR2F6, NRAS, NRDC, NUMA1, NUMB, NUP153, NUP160, NUP188, NUP214, NUTF2, ORC1, OXR1, PCBP1, PCBP2, PDS5A, PEG10, PFN2, PHF12, PHLPP1, PHTF2, PI4KA, PI4KB,
PICALM, PIP4P2, PITPNM3, PITRM1, PLAGL2, PLCG1, PLEC, PLEKHF2, PLK2, PLK4, PLS3, PLXNB2, PMP22, POGLUT3, POU2F1, PPP1R15B, PPP3R1, PPP4R3A, PPP6C, PRDM2, PRDM4, PRKACA, PRKDC, PRMT5, PRPF8,
PRRC2C, PSMD11, PSMD2, PSME3, PSME3IP1, PTDSS1, PTPN12, PTPRF, PUM1, PURA, R3HDM2, RAB8B, RAD23B, RAF1, RAI14, RAPGEF6, RAPH1, RASSF8, RAVER1, RBM26, RBM39, RC3H2, RERE, REV3L, RFX7,
RLF, RNF11, RNF111, ROCK2, RPN2, RPS6KA3, RREB1, RRM1, RSBN1L, RYBP, SAMD4B, SAP130, SAR1A, SBNO1, SEC24D, SEMA4C, SERBP1, SERINC1, SERINC2, SETD1A, SETD1B, SETD5, SF3B3, SF3B4, SGK1,
SH3BGRL3, SHANK2, SIK3, SIPA1L1, SLC38A1, SLC39A14, SLC5A3, SMARCD1, SMG5, SON, SORT1, SP1, SPAG9, SPEN, SPIN1, SPINDOC, SPRED2, SPTAN1, SQLE, SRF, SRPRA, SRRM1, SRRM2, SRSF1, SSR2,
STIP1, STT3A, STT3B, SUCO, SUPT6H, SZT2, TACC2, TAF1B, TAF8, TAGLN2, TANC1, TANC2, TANK, TAOK1, TARDBP, TBC1D22B, TBL1XR1, TCP1, TEAD1, TFAP2A, TFRC, TGFBR1, THBS1, TLN1, TMED10,
TMEM101, TMEM138, TMEM184B, TMPO, TNPO2, TNRC18, TNRC6B, TOMM20, TP53BP1, TPR, TPX2, TRA2B, TRAF4, TRAM2, TRAPPC10, TRIO, TRMT10C, TTBK2, TTC7B, TULP4, TYMS, U2AF2, UBE2J2, UBE3C, UBN2,
UBQLN1, UBR4, UBTF, USP14, USP54, VAC14, VAMP8, VCPIP1, VDAC1, VPS11, VPS13D, WDFY1, WDR26, WDR3, WDR77, WNK1, WRNIP1, XPO5, XPO6, XPO7, XPOT, YLPM1, YME1L1, YOD1, YPEL5,
ZBTB20, ZBTB34, ZBTB37, ZBTB7A, ZCCHC14, ZFHX3, ZFP36L2, ZFYVE1, ZFYVE9, ZNF281, ZNF462, ZNF644, ZSWIM6, ZSWIM8

Targets supported by HITS-CLIP, qCLASH (3):
RPF1, YIPF6, HTT

Targets supported by PAR-CLIP (1861):
ADGRB2, NEO1, CS, YIPF2, ADGRL1, KDM6B, TENT5A, TERF2, FAM219A, FKBP10, WDR18, IFNGR2, AFAP1, UHMK1, SLC43A3, HEG1, TRRAP, TSC22D1, SLC6A6, TUBG1, AMMECR1, MAP3K9, ST3GAL1, ZNF703, SBF1,
TRIM52, TGOLN2, CPNE2, CTNNA1, CST3, HIP1, TOR2A, FZD3, MFNG, MKNK1, TAB1, RAP1GAP2, FBXO42, ACOX1, ATG13, PPP4C, FBXO41, ACIN1, CALR, LMNB2, YTHDC1, TUT1, LAMTOR2, MCTP2, EMC8,
SPTBN1, MANEAL, DCLRE1A, ELAVL1, AOC2, ATRX, SERTAD2, AICDA, SMU1, GPR174, PPARGC1B, IER3, HELZ2, RAB11FIP5, RNPEP, YIPF5, CBLB, CKAP4, SIX4, APEX1, ADGRL2, ARHGAP27, TPBG, RHOA, HSPA12A,
PRRC2A, EXOSC2, SECTM1, RPS14, NFIL3, HCFC1, PAFAH1B1, CERS5, JAG2, P4HA2, RAB18, ERN1, STX6, QRICH1, DTX3, BNC2, CAPNS1, S100A11, PCGF3, RNF144B, MYO18A, RNF19A, SRP72, ERGIC1, SSH3,
SZRD1, SRP19, ABCA12, BIRC5, STARD4, TMEM8B, TAB2, ENKD1, TBKBP1, PLCE1, SVIP, TCF12, OBI1, NDUFV3, SYNGR2, ELOVL7, LBH, HSP90AB1, NRBP1, KDELR1, HACD2, UBE2D3, PHACTR4, EXT1, TBC1D2,
SMPD1, RHOF, ZNF362, SLC66A2, HP1BP3, POLDIP3, RABEPK, CHSY1, GABARAPL2, SLC25A44, GPR149, KANSL3, WASF1, BPGM, SMIM7, NARS1, LRRC8A, RANGAP1, HTR1D, XPO4, TMEM52B, ANKRD33B, FASN, GJC1, BCL11A,
PAM, FIP1L1, TXNDC12, IGSF8, ADISSP, CREB1, NABP2, SFN, PYGL, SDHC, ATL3, AHCYL1, FAM174C, SULF2, MAP4, USP20, SKIC2, FRMD6, ACAP3, TMUB2, EPN1, MRPS5, SNX19, CERCAM, DPM3,
SLC35H1, ATXN2L, ATF6B, WLS, ESRP1, ZHX3, AQR, CD44, ARHGAP45, SOX9, MPRIP, PUS7L, PARP6, NUCLEOLIN, SLC25A38, CNOT12, ITGA5, CELSR1, TBP, BRAF, PRPF19, DCAF5, AP5Z1, SHKBP1, PSMB3,
ENO1, MYC, LZTR1, COL4A2, SCYL1, KIF1C, SPSB1, KAT6A, GLI2, GINS4, BRK1, NUFIP2, TMBIM6, RXYLT1, PIGU, KIAA1191, TMEM179B, ZNF217, DYNLL2, ZNF496, GPRC5A, GNG12, ATP11B, CRK, UBXN1,
HNRNPA2B1, USP30, NOP2, ASXL1, PRR12, PRKAB1, KIF2C, SLC9A3, SIPA1L3, ERO1A, PANX2, SLCO2A1, SLC45A4, PIP5K1C, NDRG1, PDP2, ERC1, DERL2, IGF2R, MGST2, PPM1A, CAPN7, HMGXB3, LNPK, RAC1,
ITGA3, ORC3, THOC6, MAVS, TMEM127, PMEPA1, ABHD4, TNK2, MGLL, FOS, APOBEC3D, KLC2, TECR, SRCAP, ATXN7L1, UBOX5, IGSF3, ABHD14A-ACY1, TNFRSF1A, GOLGB1, STK39, SLC1A5, STK4, LIG1, SDHD,
RPS6KA4, PLIN3, SLC31A1, ZBTB26, SACK1G, SRSF6, BLTP3A, ZNF236, MAPKAPK2, MCM3AP, POLE3, LLPH, SNPH, SORBS1, KIAA2013, ARHGDIA, DHCR7, NREP, BCAM, MAU2, PTPA, SPTY2D1, MORC4, COL27A1, TSLIG2,
USP4, HSPG2, RSF1, ZNF142, DTX4, GLIS2, CHTF8, WHRN, MPEG1, OXA1L, ATP13A1, ZNF697, ARHGAP26, ZBTB21, EPB41, DESI1, NIT1, SYPL1, GNA12, TUBB, IRF9, THAP1, LAMP2, LARP1, CHIC2,
GATAD2B, SIRPA, BLTP2, PER1, SNRPB, PLEKHG3, POLE, AARS1, BLOC1S3, CDKL5, CD4, RPS2, FAM53B, IGF2BP1, CEBPA, MSH6, ESYT1, TEAD4, UBALD2, MFGE8, TNFRSF10B, SMAP2, PHC2, PRMT2IP, CDC25A,
CPEB1, MOB1A, ILK, SMCR8, FCHSD2, ZMYM2, CDC20, CARHSP1, TNRC6A, ZMYND8, ZNF579, ELFN2, GBA2, HDGF, FAM217B, TSPAN9, PKM, HAUS5, PRCP, AFDN, TET3, SPATA20, NCOA7, DYRK1A, ARHGEF11,
NEDD4L, ELMOD3, PDE4D, HIPK1, BRD4, METTL14, EEF1G, CAPN2, PLK1, TLE2, KIAA1958, LTA4H, ATG2A, HINT2, MCM7, PDHA1, PIK3C3, WBP2, SNX1, IRF3, DEDD, NONO, REXO1, SLC16A2, MAP3K6,
MACROH2A1, CTSZ, HERC4, TGFBR2, NOC4L, SRSF2, HADH, TMOD2, ADORA2B, TMEM132A, KHDRBS1, MAP3K11, LYPD3, ATP5MC1, BNC1, POLA1, TNFRSF12A, RPL8, LRCH1, NELFCD, PGM1, RBM28, SP2, PITPNM2, PXN,
ERRFI1, ERP29, EXOSC10, STAT6, CDC42BPG, IL1B, RALGAPB, REEP3, MT-ND5, PSMD3, DCLK3, DEGS1, FAM167A, LATS2, FNBP4, CTNND1, BAG1, AMOTL2, PGAP6, PEA15, DRG1, HMGB3, WRAP53, ELOVL5, TRIM41,
BECN1, PELP1, TOP3A, ZFP36, PTPN3, PIAS2, MYDGF, PIM2, FGFR1, CABLES1, TPM4, FNBP1, ARID5B, ZNF580, NADK2, CRKL, FGFR4, TNIK, BACE2, OLFML2A, NCOA4, MEAK7, SECISBP2, CUX1, INAVA,
FTL, CLOCK, PLEKHA6, FPGS, LTBR, MPDZ, VIM, LRP10, INO80E, STX5, DENND4B, FAM53C, OASL, PTTG1IP, PDGFC, KDM1A, TAP1, HNRNPF, MYH14, TMEM164, GTF3A, USB1, GPR176, CDT1, PLCD3,
SLC37A3, PHF6, CBL, PEDS1-UBE2V1, GNA11, HIC1, JAG1, SELENON, TMEM106B, MBOAT7, DGKH, PSMC4, TARS2, GDE1, LTA, ACVR2B, POLR1A, SBF2, UTP4, AP3D1, NCOA6, GRK6, NKRF, STARD9, SLC25A3,
EEA1, NADK, RNF26, KRT8, SUPT7L, MT-CO1, ILF2, NRM, IQGAP3, OTX1, FHIP2B, GATA2, MARK2, TSC22D2, RAB5C, MYO9A, WIPF2, PCNX3, DNHD1, ZIC2, RBM25, TNIP1, INCENP, CD164, SNRNP200,
ZNF574, HDAC1, RHOBTB1, FAM241B, KNSTRN, SNRNP48, SCAF4, CELSR2, TPGS2, SUMF2, IARS1, TGFBI, MICB, DGKD, PTP4A3, SDHB, FOXK1, EXPH5, PDK2, UBE2E2, CTDNEP1, MAPKAP1, CHRND, PJA2, RNF44,
GSK3A, CDK12, DNAJB9, ENSG00000256349, MN1, SEC23IP, H6PD, DHX57, GPANK1, TAF1, CDS2, CTBP2, MRPS7, EFR3B, ARHGEF17, KLHL21, ATF4, DBNDD1, LDB1, IKBKB, POLR2A, PHKA1, CNPPD1, TADA3, TLK1,
FAM216A, SPATS2, ADAR, PTPN9, RPS5, C1orf198, LPIN1, PEDS1, ABHD14B, MBD6, PPME1, CSNK1D, PPP2R5D, WDR1, RPL19, GIT1, SNX8, CRCP, DOCK6, FARP1, BCAR1, CPEB4, PDCD11, H3C10, MDC1,
DHX33, FYCO1, CMC2, INTS5, FRS2, SPC24, STAU1, CSF1, PATZ1, METTL9, NACC1, ZFP91, CNNM2, COPZ1, IL6R, SLC35B1, ASPHD2, TRMU, PPP1R11, FOXJ2, TUBG2, MARK1, CD99L2, BRWD3, R3HDM4,
ATN1, TWSG1, DAG1, CFL1, GSTM4, SNX12, LMTK3, MYL6, N4BP1, YTHDF2, TK1, BASP1, UGP2, RBM23, RPLP1, DDA1, TRIP6, CALM2, ZC3H18, CACUL1, POP1, CDC42EP3, ZNF614, DNAAF9, JARID2,
CALCOCO2, SETD2, ATXN1L, ABL1, POU2F2, CCN1, PAQR4, MEF2D, SLC25A39, SMC1A, TNFSF9, MAP4K2, ERBB2, NCSTN, ETV5, FEM1B, MEX3A, GNB1, ORMDL2, BACH1, CMTM4, UAP1, MT-ND3, ALG8, SF3A3,
DDX1, TMEM50A, ACTN1, LEPROT, LUZP1, SERPINE2, PTPRG, ITPK1, DHX16, ATG101, SLC35A2, NFIX, DCAF16, PSMF1, CKB, NHERF1, PCBD1, PRR14, RNF213, SLC7A2, DENND5A, ADGRG6, PABIR1, GNG7, GSE1,
ACLY, NLGN2, IP6K2, ALDH1A3, SPINT1, MRPL19, MACO1, KLF16, DCTN1, PPARD, DVL1, TMEM94, FHOD3, LSM11, ZFR, RBMS2, PIK3C2B, SGTA, ZC3H3, EIF2AK2, AMPD2, CYP11B1, CHTOP, PCNX4, NRP1,
FAM111A, BICRA, NUDT19, DNAJB6, PLAU, TMEM230, CLSPN, RNF216, FNDC3B, GBF1, ANO10, AGO1, NACA, PRKAR1A, ID3, NUBP1, SPTLC1, SRP14, IL17RC, WNT7B, SPNS2, SQSTM1, SETDB1, TNFRSF10D, HBP1,
BIVM-ERCC5, GRAMD2B, HIST1H3C, SLC7A5, YARS1, TJP1, C18orf32, NPC1, CNOT6, RELA, ZBTB33, HOXB9, HYOU1, SCARB1, ERF, QPCTL, ANKRD13D, APBB2, TP53I11, FBLN5, ITPRIP, ARCN1, GOSR2, FGF12, NAB2,
CILK1, KIF18B, RPS4X, NUP205, HEPHL1, TP53BP2, XTBD1, WDR62, NSD1, TMED2, TSPAN14, PHLDA1, SLC35B2, ADAM23, MOGS, CKAP2, LIN52, SMOC1, ATAT1, RAB1B, ABCC3, CPS1, URGCP, PTPN14, XRCC5,
SLC49A4, DHCR24, FASTKD1, DCAF7, MAT2A, LCOR, PPP2CB, DCAF4, AGBL5, STK40, DGCR2, CSNK1E, DCTN3, FBXL3, MIER1, TANGO2, ITGB4, C1QL1, RGP1, CHD7, ENSG00000285827, KLHL18, SLC5A6, RAB7A, SLC9A1,
ANP32E, ACTR1A, PFN1, GPAT4, SLC22A5, PDK3, CD2AP, ADD2, MANBA, SAMD4A, PIK3C2A, SEC22C, SHC1, TSKU, GABARAP, RBM14, PKP4, PLPPR2, CASP8, KRABD3, VHL, CES2, LYPD6, GRAMD1B, MON1B,
TLE5, DKC1, FOXM1, TLCD5, TTC17, UBE2G1, DSE, SERTAD3, SERTAD4, DNM2, SYNGAP1, ALDH7A1, PACS1, NECTIN1, RASGEF1A, ST14, MIIP, RBM12B, E2F5, COL6A1, AHNAK, USP13, RBM38, TPCN1, SLC38A2,
UBQLN4, RHOD, MID1IP1, CYC1, CUL9, KYAT1, SMARCC2, SEC24A, EIF3H, ITGB5, CALM3, NCOR2, MRPL37, SLC3A2, SMNDC1, PATL1, MYOF, FMNL3, ENTPD2, AHSA1, PFDN2, DUSP5, CBX6, MCM4, PPWD1,
DVL3, HTRA1, TMEM87A, ATP5IF1, ZNF710, ADM2, ALG10, NFE2, FAM91A1, PLCB3, SEPSECS, POMGNT1, TNC, WDR33, ELF1, ADAM19, SSH2, USF3, TMEM245, TMPPE, GPRC5B, IST1, PTK2B, UBE2J1, DOCK5,
SRSF4, DNAJB2, NCEH1, HHIPL2, CNNM4, PLAA, ITPRID2, CYB5R4, ERAL1, CBFB, CCT3, SEPTIN9, KMT5B, TFAP2C, RAB11FIP1, HDHD3, DYNC2I2, PLEKHG2, ARF5, ERCC6, SORBS3, MYL11, CDC42EP4, FGD1, E2F8,
PSENEN, PTMS, DCAF1, CLDN12, ATG9A, MCM3, RPL28, PRDX6, SETD7, GPATCH8, CIT, BSG, TAF6, IRS1, SCD, KRT81, FBXL16, CSNK2A1, RPN1, TRAK2, EIF4G1, FICD, YWHAQ, SMARCA2, ATP6AP1,
HM13, SH2D4B, RTCB, POMP, ZNF639, IRF2BP1, SART3, NOTCH3, RXRB, TMX2, AR, CAPZB, ARRB2, RNPEPL1, STING1, OAS3, MTCL2, MOB3B, TMC4, CHEK1, NRBP2, SLC25A12, SRCIN1, ENTREP3, STYX,
FAM20C, TALDO1, PSD4, ATAD2B, UBL5, COL4A1, CYTH2, CXCR4, ATIC, TMED4, ANKLE2, CDC42EP1, GHITM, SH3RF2, MECP2, ZC3H10, INTS1, JADE3, DDOST, LIN7C, ARF3, RRP12, PRPF3, HAPSTR1, NEK2,
ZDHHC9, ABCA3, HGSNAT, HLA-E, PITPNM1, UBIAD1, UBE2V2, SOS1, NHSL3, VPS52, SLC2A3, NDST1, BCL2, PTPRA, YAP1, LARP4B, STOM, CELF2, SASS6, S100A6, METAP2, LRP8, BMP2K, UBAP2L, GPR65,
ZMIZ1, ZNF292, PPFIA1, MTSS2, CIB4, ZBTB2, BCAR3, IGBP1, EIF4EBP1, TUFM, ABLIM3, PDPR, PTGFRN, DDX51, TM4SF1, CLIC4, KCNK1, COA4, KIF5B, TOP2A, AGL, EEIG1, ARHGAP35, MALT1, PPP1R2,
C1QTNF6, VEGFA, PDXK, GYS1, UNKL, TOMM40, TGFB2, UBE2Z, EIF2S3, EARS2, DYSF, PPRC1, TTC28, SYDE1, ABCF2, KRT7, CNOT3, SEC14L1, ABCC10, SIX5, SDC4, URM1, GANAB, RRAS, WASF2,
EDC3, ENSG00000204422, NOL4L, SH3RF3, SERPINB1, CDH3, PML, NR3C1, CMIP, PHLDB3, BTAF1, HCFC1R1, SUB1, H2BC13, CIB2, WBP11, NFE2L1, MNT, HOXB8, ADRM1, EDEM3, CELF1, AP5B1, FTSJ1, RNASEH2C,
AKAP8, DLAT, SLC9A7, EVPL, MON1A, UBE2O, LAD1, OXSR1, ZNF227, TBC1D16, NCAPD2, PSIP1, SENP5, RETSAT, NUP98, ZBTB38, EAPP, RAB3IL1, KCMF1, ZNF592, E2F1, HACL1, GRWD1, POR, PPP2R5E,
PAFAH1B2, CHERP, UBE2G2, TMF1, TSR1, YIF1B, ZBED6, TSLIG3C, NEIL3, ABCC4, DLG4, TMEM63B, FAM117A, RMND5B, EPHA2, SRGN, GRB2, USP34, TCN1, STARD3, ECE1, IDH3B, FANCD2, PPP1R9B, AXL,
TUBA1C, CAPRIN1, POLR2B, TP53INP2, EP400, PPP1R18, MYBL2, TSHZ3, CNTROB, TMC6, CDK20, NOP10, RBM4, LRRK1, DHX15, DBNDD2, MCL1, DAB2IP, DLG5, PHLPP2, ZC3H7B, CABIN1, ABCC5, CDCA3, DDX42,
SCN1B, TICAM1, TOB1, SIK1, BCAS3, MED14, MED28, KLF10, RFX5, TRIM58, NCLN, KDM5C, FOXK2, POGK, ASIC1, BET1L, TAF4, LRP6, SKAP2, NOL6, MAGED1, MFHAS1, ARF4, GAK, VPS25,
ZNF358, TIMM50, HIVEP1, RAD1, MED12, ATP5MC2, POLR2E, TOMM6, IFI6, ZBED4, GATC, USP36, PLOD1, RCE1, HNRNPA0, TARBP2, COQ7, ETV4, EFCAB14, RMND5A, NRIP1, RBL1, EAF1, GRK2, GLO1,
TRIM14, CD70, DCAF12, ZC3H14, TPM2, SACK1H, EHMT2, PDGFRB, BROX, UBE2F, PHF8, EIF5AL1, GRAMD1A, POLDIP2, SMG1, ACTR3B, GPCPD1, DNAJA2, FUBP3, EGLN1, P3H2, PABIR2, MT-CYB, ZHX1, TAF5L,
BCL2L1, PCBP4, RNF24, CDC34, PCSK7, HSP90AA1, CLTC, MT-ND1, TEX2, POGZ, SLC39A10, CRTAP, ZNHIT3, MAZ, NOTCH1, SMARCB1, FSCN1, KHNYN, IER3IP1, FBXW11, MVD, PPP2R1A, MMACHC, PTPN6, MICAL3,
PIM3, NCOA1, ACSL4, CLK3, RHOG, LRATD2, KCNK6, DSEL, LSM3, LMNA, KDM2A, ZYX, CD74, SLC38A7, EIF4A1, COG8, DUSP2, PDE7A, RASSF3, PRR14L, PUM2, ZFYVE26, RAB2B, UBAP1, ZBTB22,
PUS1, KCTD5, PRR3, MTCL1, MRC2, PBX1, ERCC2, PRRC2B, PRC1, DCAF11, DPF2, CAVIN1, SH2B1, PTCD3, AJUBA, MARCHF6, TEX261, SHTN1, RIC1, ZC3H12C, HERC2, SESN3, B4GALT5, ATMIN, UBE3B,
CPNE3, NUP210, ADAM8, ANP32B, SHMT2, MATCAP2, ANPEP, LIMD2, FLNB, MARVELD2, TIMP2, APEH, SMG6, HEYL, GAB2, APH1A, IQSEC1, GLS, USF2, ARL6IP4, RSL1D1, MAPK1IP1L, LACTB2, TGM2, SMG7,
NIPBL, DHRS3, SIMC1, KDM2B, HIST1H3B, MEST, PAK4, SLC25A28, ZNF395, MLF2, PDIA3, JAK3, RHOC, OAT, ENAH, KIAA0930, NFIC, SLC25A24, ZNF319, NF1, QKI, VASN, KCNK15, PDLIM1, TRIM4,
PTBP1, CRAMP1, ADD1, ABHD12, HASPIN, TMEM147, RABL6, SF3A2, HNRNPU, CCDC97, RNF123, NCS1, BCL9L, PIK3CB, HOXB3, SLC16A1, PELI1, CYP2S1, MTCH1, MADD, STRN4, SLC41A1, ALDH3A2, USP43, IQCB1,
ZNF43, VPS51, CIP2A, DNAJC5, ABCA2, PHLDB1, ADAM9, TXLNG, ASNS, LMNB1, TPRKB, NSD2, WFS1, BPTF, LIMA1, UBXN7, G6PD, ADRB2, SF3B1, SCAMP2, EIF4A3, CHST11, B4GALNT1, DYNC1H1, WASHC5,
UNG, SMARCAL1, PRKAR2A, RAB35, DCAF15, IRGQ, RAI1, SIM2, USP21, BHLHA9, NUAK2, ASAP2, GJB2, CD24, PHF13, WDR59, ATP1B1, GTPBP2, SMC5, MEX3C, ATF7, ABL2, SUSD3, MBP, TMEM115,
FADS2, RIMS4, TRIM25, BICDL1, ANKRD40, ETV3, CALU, CDH1, PYGO2, SLC25A22, PIGT, PHF20, SEMA7A, MYSM1, ZNF827, SND1, AMER1, SCRIB, NAA30, SLC2A1, BRPF3, MED15, H2AC21, TRNP1, ZNF490,
METTL13, ALAD, LTC4S, AIP, USP22, RSAD1, STK35, MOB3A, CHIC1, TRAF3, MAD2L1, SMYD5, CDKN2AIP, PMEL, PCGF2, MED24, PHF21A, CCND2, SLC16A3, EIF6, UNC45A, FHL1, UBE2R2, MCM2, EEF2,
USP31, ATP2A2, TMEM214, ELK4, TMEM51, PCNA, CAPZA2, ARHGEF2, RBPJ, HMGA1, GALNT10, PLD3, PGAM5, MMS22L, VARS1, KCTD15, PWWP2A, DERL1, PLXNA1, E2F2, PLTP, ZNF146, PODXL2, ZDHHC21, SMPD4,
SDCBP, GNL3L, TBC1D25, TMUB1, FOXN2, BRD10, ZCCHC2, CXCL16, TNPO3, UCP2, HEATR1, RETREG2, METTL25B, PIGM, CD276, NOC2L, PALLD, EFNA5, SH3BP4, LPCAT1, ADAMTSL4, CHPF, MKRN1, PITX1, FHDC1,
CDCP1, TNS2, QNG1, AMMECR1L, ZC3HAV1L, FBRSL1, TTYH3, ASPM, AP2A2, TCF20, LAMTOR1, BTG3, TTLL4, SGCE, KAT6B, SOX13, TSPOAP1, PTPRS, C17orf58, KRABD2, RAPGEF2, MEN1, DNAH1, AHRR, BRWD1,
PTP4A2, PAPOLA, CDK2AP2, ZER1, TNRC6C, DIS3, ETHE1, ATF7IP, HOXA1, TGFBRAP1, FMNL2, PPP2R3A, TCF3, SACK1A, TRIB1, ZNF609, MMP1, TENT4A, GLG1, RAP2B, INTS11, ZDHHC3, ARHGAP17, TSC1, ALG2,
IL15RA, TYK2, CRELD1, MTMR12, RNF214, NAGA, RAB11B, TLNRD1, FUCA2, AP2M1, PCDHGA12, ARL2, MBD1, CERS2, ANKRD52, RXRA, EPHB4, UBTD1, MLXIP, TASOR2, CARM1, MAP3K3, POLRMT, KPNA4, TNS3,
PXDN, BRD8, RUNX2, B3GALNT2, MARS1, ALG9, TSPAN7, SCN8A, TMEM18, HEATR5A, NAA60, FURIN, DVL2, CFLAR, PAICS, KPNA6, ELAC2, PARD3, SLC37A4, ETV6, PRCC, RBM5, CADM1, RNF38, ACTR2,
LAMB2, SREBF1, TICRR, RPP14, CBX3, ALDH9A1, SF1, TMEM259, JUP, SDC3, B4GALT1, NEMP1, SUPT16H, SYNE1, ELOVL4, ARID1B, TP53INP1, INO80, POU3F1, ATL1, KDELR2, BCL7C, SNRPA, SLC39A1, GALE,
LIMD1, MTCH2, RPL29, HIRA, MEGF8, CHML, PPIA, TSC22D4, ZNF562, DAZAP2, ZNF526, PTDSS2, SERINC3, SLF2, TRIM38, HOXA9, CBX1, RGCC, USP3, NCBP3, PHC3, CDK5RAP1, ARHGEF7, TTLL12, FUT1,
CPTP, PMPCA, RANBP10, AOC3, CCR5, COLGALT1, GNB5, DMTN, POFUT1, ZNF646, LINS1, KIAA0319L, G3BP1, PRPF40A, SSH1, TBC1D13, ILKAP, ZFP36L1, CCDC80, PFAS, WDR11, TAPBP, LAPTM4B, LAMA5, CRIM1,
MYH10, B3GLCT, PPP1R26, TNFAIP1, DDX24, ZMIZ2, HNRNPA1, SKIL, RETREG3, CDCA2, NHSL1, TTI1, LIMK1, UBE4A, HOXA10, GIPC1, ABR, HOXC8, GUK1, AAAS, LRRC59, NIFK, RBM27, SRD5A3, TKT,
RPRD2, CDC50A, CYB561A3, SEC16A, CAMSAP2, VCL, ADPGK, DSG2, APOL6, BHLHE40, ERP44, DOT1L, NPLOC4, TSPYL2, GDF11, ADGRG2, NUDT21, EFHD2, PHF2, FAM8A1, BAHCC1, CAD, SLC25A29, IMP3, MELK,
STMN1, ZNF687, WDR45B, VPS37C, MAX, PAN3, ARL6IP1, YIPF3, MUC5B, ZNF768, FOSL2, AHR, YWHAG, NR1D1, TLE3, HOXC10, AP1S1, PIEZO1, NR4A1, BLTP1, LARP4, MSN, BAG3, HCN3, SEC24C,
SNX27, WEE1, MYBL1, POLE4, PTPMT1, RBCK1, RTN3, MAP3K2, HTATSF1, RASIP1, PSMB7

Targets supported by PAR-CLIP, qCLASH (7):
- GPN2 (GPN-loop GTPase 2)
- CDC42BPB (CDC42 binding protein kinase beta)
- TROAP (trophinin associated protein)
- MT-ND4 (mitochondrially encoded NADH dehydrogenase 4)
- MAST2 (microtubule associated serine/threonine kinase 2)
- ATP1A1 (ATPase Na+/K+ transporting subunit alpha 1)
- TPP1 (tripeptidyl peptidase 1)

Targets supported by qCLASH (10):
BMP5, EIF3J, FLNA, GNAI3, IMMT, NAV2, NPC2, PABPC1, RPL14, RPS23
